Gene list: TENM3-AS1
Species: Homo sapiens
Database: Enrichr library lncHUB lncRNA Co-Expression
Set type: genes whose expression correlates most with the named gene across public RNA-seq samples
Resource: https://amp.pharm.mssm.edu/lnchub/

Genes (100):
ADAM12, ADAMTS7, ADAMTS9, ARHGEF40, ARL4C, BBS12, BMP1, CALU, CAVIN1, CCDC102A, CCDC8, CCN4, CD276, CEP295NL, CERCAM, CHST14, CLMP, CMTM3, CNPY4, COL16A1, COL5A1, COL5A2, COL6A1, COL6A2, COL8A2,
COPZ2, CREB5, CTHRC1, CYP26B1, DACT1, EBF3, EFEMP2, EHD2, EVC, EVC2, EYA4, FKBP7, FLRT2, FSCN1, FZD1, GPX7, GPX8, GXYLT2, HOMER3, HS3ST3A1, IKBIP, KIRREL1, LAMB1, LGALS1, LOXL1,
LOXL2, LRRC17, MAFB, MAP7D3, MARVELD1, MEOX2, MFAP2, MMP14, MRC2, MSANTD3, NID2, NXN, OLFML2B, OPN1SW, P3H1, P3H3, P4HA3, PAPLN, PCOLCE, PDGFC, PLOD1, PLSCR3, POFUT2, POGLUT2, PRICKLE1,
PXDN, RBFOX2, RCN3, SCARF2, SCX, SERPINH1, SLC39A13, SNAI2, SPATA21, SPHK1, SYDE1, SZRD1, TENM2, TENM3, TEX29, TIMM22, TIMP2, TNC, TNFRSF12A, TNMD, TRO, TUBB6, TWIST1, VEGFC, ZFHX4
